Disease: fibrous histiocytoma
Species: Rattus norvegicus
Database: Alliance of Genome Resources disease annotations
Description: A benign tumor composed, wholly or in part, of cells with the morphologic characteristics of HISTIOCYTES and with various fibroblastic components. Fibrous histiocytomas can occur anywhere in the body. When they occur in the skin, they are called dermatofibromas or sclerosing hemangiomas. (From DeVita Jr et al., Cancer: Principles & Practice of Oncology, 5th ed, p1747)
Identifier: DOID:4415
Synonyms: Benign Fibrous Histiocytomas; Cutaneous Histiocytoma; Cutaneous Histiocytomas; Dermatofibroma; Dermatofibromas; Fibrous Histiocytomas
Parent terms: is a histiocytoma
Child terms with annotated genes: diaphyseal medullary stenosis with malignant fibrous histiocytoma (1)
Evidence codes: IEA electronic annotation

Associated genes (1):
- Mfhas1 (multifunctional ROCO family signaling regulator 1): marker via orthology, IEA based on MFHAS1 (Hsa)

Further genes annotated to more specific terms (1):
Mtap
